GO term: adenine phosphoribosyltransferase activity
Species: Aspergillus nidulans FGSC A4
Database: Gene Ontology annotations
Description: Catalysis of the reaction: AMP + diphosphate = adenine + 5-phospho-alpha-D-ribose 1-diphosphate.
Identifier: GO:0003999
Parent terms: is a purine phosphoribosyltransferase activity
Aspect: molecular function
Evidence codes: IBA biological aspect of ancestor; IEA electronic annotation

Genes annotated directly (1):
- ANIA_09083 (adenine phosphoribosyltransferase APT1): enables, IBA; IEA
